malignant peripheral nerve sheath tumor
Drosophila melanogaster, Alliance of Genome Resources disease annotations

Identifier: DOID:5940
Synonyms: malignant neoplasm of the peripheral nerve sheath; malignant peripheral nerve sheath tumors
Parent terms: is a peripheral nerve sheath neoplasm; is a peripheral nerve schwannoma
Evidence codes: IEA electronic annotation

Associated genes (3):
- Kdm4A (Lysine demethylase 4A): implicated via orthology, IEA based on KDM4B (Hsa)
- Kdm4B (Lysine demethylase 4B): implicated via orthology, IEA based on KDM4B (Hsa)
- p53 (p53): implicated via orthology, IEA based on tp53 (Dre)
